Relations of Homo sapiens TARS2 in curated interaction databases, through Pathway Commons

TARS2 interacts with AARS2 (BioGRID) [PMID 34079125]; ACE2 (BioGRID) [PMID 36057605]; ACSM5 (BioGRID) [PMID 33961781]; ADAM7 (BioGRID) [PMID 33961781]; AHSA1 (IntAct/BioGRID) [PMID 25036637]; AIFM1 (BioGRID) [PMID 34079125]; AK4 (BioGRID) [PMID 33961781]; AKAP1 (BioGRID) [PMID 34079125]; AMACR (BioGRID) [PMID 33961781]; AMBRA1 (BioGRID) [PMID 30166453]; ANAPC2 (BioGRID) [PMID 34079125]; APEX1 (BioGRID) [PMID 28986522]; ARL6IP1 (IntAct/BioGRID) [PMID 32296183]; ASB6 (IntAct/BioGRID) [PMID 32296183]; ATPAF1 (BioGRID) [PMID 35831314]; AUH (BioGRID) [PMID 32877691]; BIRC3 (BioGRID) [PMID 30948266]; C20orf96 (BioGRID) [PMID 33961781]; C9orf78 (BioGRID) [PMID 35241646]; CBR4 (BioGRID) [PMID 33961781]; CCNF (BioGRID) [PMID 36114006]; CDC34 (BioGRID) [PMID 29564676]; CDC37 (IntAct/BioGRID) [PMID 25036637]; CFTR (IntAct/BioGRID) [PMID 26618866, 36012204]; CHORDC1 (IntAct/BioGRID) [PMID 25036637].
TARS2 interacts with CISD3 (BioGRID) [PMID 27499296]; CLPP (BioGRID) [PMID 31056398, 32628020]; CNPY3 (BioGRID) [PMID 35831314]; COQ9 (BioGRID) [PMID 27499296]; COX4I1 (BioGRID) [PMID 34079125]; CS (BioGRID) [PMID 32877691, 34079125]; CUL3 (IntAct/BioGRID) [PMID 21145461, 35563538]; DDIT4L (IntAct) [PMID 32296183]; DDRGK1 (BioGRID) [PMID 32807901]; DHRS2 (BioGRID) [PMID 33961781]; DNAJA2 (BioGRID) [PMID 33957083]; DNAJC7 (BioGRID) [PMID 33957083]; EGFR (BioGRID) [PMID 24797263]; EGLN3 (BioGRID) [PMID 26972000]; EIF4A2 (IntAct) [PMID 17353931]; ESR2 (BioGRID) [PMID 29509190]; EXD2 (BioGRID) [PMID 32877691]; F12 (BioGRID) [PMID 33961781]; FAHD1 (BioGRID) [PMID 33961781]; FASTKD3 (IntAct) [PMID 20869947]; FHIP1A (IntAct) [PMID 34882091]; FHIP2B (IntAct) [PMID 34882091]; FKBP7 (IntAct/BioGRID) [PMID 32296183]; FKBPL (IntAct/BioGRID) [PMID 25036637]; GATD3 (BioGRID) [PMID 32877691].
TARS2 interacts with GCAT (BioGRID) [PMID 33961781]; GPR182 (BioGRID) [PMID 33961781]; GPR45 (BioGRID) [PMID 33961781]; GPR55 (BioGRID) [PMID 33961781]; HAX1 (BioGRID) [PMID 32877691]; HINT2 (BioGRID) [PMID 32877691]; HLA-C (BioGRID) [PMID 33961781]; HNRNPL (BioGRID) [PMID 28611215]; HOMEZ (BioGRID) [PMID 32296183]; HSCB (IntAct/BioGRID) [PMID 28380382]; HSPD1 (IntAct/BioGRID) [PMID 29568061]; JUN (IntAct) [PMID 25609649]; KDF1 (BioGRID) [PMID 32239614]; KLRB1 (BioGRID) [PMID 33961781]; LAMTOR1 (BioGRID) [PMID 34079125]; LCK (BioGRID) [PMID 34079125]; LDHAL6B (BioGRID) [PMID 33961781]; LMBR1L (BioGRID) [PMID 31073040]; LRRC61 (BioGRID) [PMID 33957083]; LRRK2 (IntAct) [PMID 31046837]; LZTS2 (BioGRID) [PMID 29395067]; MAIP1 (BioGRID) [PMID 27499296]; MAL2 (IntAct) [PMID 32296183]; MCUR1 (BioGRID) [PMID 32877691]; METTL17 (BioGRID) [PMID 32877691].
TARS2 interacts with MEX3B (BioGRID) [PMID 29395067]; MRPL58 (IntAct/BioGRID) [PMID 20186120]; MRPS12 (BioGRID) [PMID 32877691]; MRPS17 (BioGRID) [PMID 33961781]; MRPS2 (BioGRID) [PMID 33961781]; MRPS24 (BioGRID) [PMID 33961781]; MRPS30 (BioGRID) [PMID 33961781]; MRRF (BioGRID) [PMID 32877691]; MTG2 (BioGRID) [PMID 32877691]; MTIF2 (BioGRID) [PMID 32877691]; MTRES1 (BioGRID) [PMID 32877691]; MTRF1L (BioGRID) [PMID 32877691]; MTRFR (BioGRID) [PMID 32877691]; MYL10 (BioGRID) [PMID 33961781]; NAA38 (BioGRID) [PMID 33961781]; NDUFS7 (BioGRID) [PMID 33961781]; NIPSNAP3A (BioGRID) [PMID 33961781]; NIPSNAP3B (BioGRID) [PMID 33961781]; NTRK1 (BioGRID) [PMID 25921289]; NUDT12 (BioGRID) [PMID 35831314]; OXCT2 (BioGRID) [PMID 33961781]; P2RY8 (BioGRID) [PMID 33961781]; PDHA1 (BioGRID) [PMID 34079125]; PDK1 (IntAct/BioGRID) [PMID 29568061]; PHB1 (BioGRID) [PMID 27025967].
TARS2 interacts with PLEKHA4 (BioGRID) [PMID 31091453]; PLIN3 (IntAct/BioGRID) [PMID 32296183]; PPP1R15A (IntAct) [PMID 29109149]; PRKN (BioGRID) [PMID 35256949, 35509820]; PRPH (BioGRID) [PMID 34079125]; PTPN18 (IntAct/BioGRID) [PMID 27880917]; QRSL1 (BioGRID) [PMID 33961781]; RASL10B (BioGRID) [PMID 33961781]; RECQL4 (BioGRID) [PMID 29229926]; RHOG (BioGRID) [PMID 31871319]; RMND1 (BioGRID) [PMID 32877691]; SFT2D1 (IntAct) [PMID 32296183]; SHC2 (BioGRID) [PMID 33961781]; SLC16A11 (IntAct) [PMID 28666119]; SLC17A9 (IntAct/BioGRID) [PMID 32296183]; SLC25A10 (BioGRID) [PMID 33961781]; SNRNP70 (BioGRID) [PMID 29802200]; SPRTN (BioGRID) [PMID 33567341]; SSBP1 (BioGRID) [PMID 32877691]; STAU1 (BioGRID) [PMID 30948266]; SYPL1 (IntAct/BioGRID) [PMID 32296183]; TARS3 (IntAct/BioGRID) [PMID 32296183]; TEFM (BioGRID) [PMID 32877691]; THUMPD1 (BioGRID) [PMID 35831314]; TIPARP (BioGRID) [PMID 35439318].
TARS2 interacts with TNFRSF10D (IntAct/BioGRID) [PMID 32296183]; TNFSF14 (BioGRID) [PMID 33961781]; TRAP1 (BioGRID) [PMID 34079125]; TRIM43 (BioGRID) [PMID 33961781]; TRIM56 (BioGRID) [PMID 29395067]; TRIM67 (BioGRID) [PMID 36215168]; TRMU (BioGRID) [PMID 33961781]; TUFM (BioGRID) [PMID 32877691]; TULP3 (BioGRID) [PMID 33187986]; UBR5 (BioGRID) [PMID 32867711]; UQCRFS1 (BioGRID) [PMID 33961781]; WDR83 (BioGRID) [PMID 33961781]; YARS2 (BioGRID) [PMID 33961781]; ZFP36 (BioGRID) [PMID 29395067]; ZRANB1 (BioGRID) [PMID 35944360].